# pronephric nephron tubule development

Organism: Gallus gallus
Source: Gene Ontology annotations
Aspect: biological process
Evidence codes: IEA electronic annotation

The process whose specific outcome is the progression of a pronephric nephron tubule over time, from its formation to the mature structure. The pronephric nephron tubule is an epithelial tube that is part of the pronephric nephron and connects the filtration unit (glomerulus or glomus) of the pronephros to the pronephric duct.

Genes annotated directly (1):
- HNF1B (HNF1 homeobox B): involved in, IEA

Identifier: GO:0039020
Parent terms: is a nephron tubule development; part of pronephric nephron development
